Organism: Arabidopsis thaliana
Source: Gene Ontology annotations
Aspect: biological process
Evidence codes: IDA direct assay; IEP expression pattern; IGI genetic interaction; IMP mutant phenotype

Genes annotated directly (5):
- AT5G64730 (Transducin/WD40 repeat-like superfamily protein): involved in, IMP PMID:35260568
- miPEP160b: acts upstream of or within, IMP PMID:25807486 | involved in, IDA (has input RNAcentral:URS000078EC70_3702) PMID:25807486
- miPEP164a: acts upstream of or within, IDA PMID:25807486 | involved in, IDA (has input RNAcentral:URS000078F763_3702) PMID:25807486
- miPEP165a: acts upstream of or within, IDA PMID:25807486; IEP PMID:25807486; IGI with NRPB2 PMID:25807486; IMP PMID:25807486 | involved in, IDA (has input RNAcentral:URS000067B7F5_3702) PMID:25807486
- miPEP319a: acts upstream of or within, IMP PMID:25807486 | involved in, IDA (has input RNAcentral:URS00005DB89A_3702) PMID:25807486

GO term: positive regulation of miRNA transcription
Any process that activates or increases the frequency, rate or extent of microRNA (miRNA) gene transcription.
Identifier: GO:1902895
Synonyms: positive regulation of microRNA gene transcription; positive regulation of pri-miRNA gene transcription; positive regulation of pri-miRNA transcription by RNA polymerase II; positive regulation of pri-miRNA transcription from RNA polymerase II promoter; positive regulation of primary miRNA gene transcription; up regulation of pri-miRNA transcription from RNA polymerase II promoter
Parent terms: is a positive regulation of DNA-templated transcription; is a regulation of miRNA transcription; is a positive regulation of miRNA metabolic process
Regulates: positively regulates miRNA transcription
